Organism: Caenorhabditis elegans
Source: WormEnrichr library GO Molecular Function AutoRIF
Set type: genes linked to the term through PubMed papers that mention both

Genes (14):
F46C5.9 gcy-35 gcy-36 mec-10 mec-4 npr-1 ocr-2 odr-10 odr-4 osm-9 pept-1 pept-2 pept-3 tax-2

Gene list: cation transmembrane transporter activity (GO:0008324)
